Mitochondrial complex i - accessory subunits (MCI-A)
Drosophila melanogaster, FlyBase gene groups

Identifier: FBgg0001387
Parent terms: subgroup of Mitochondrial complex i subunits (MCI)

Members (31):
CG40472, ND-13A, ND-13B, ND-15, ND-18, ND-19, ND-39, ND-42, ND-ACP, ND-AGGG, ND-ASHI, ND-B12, ND-B14, ND-B14.5A, ND-B14.5AL, ND-B14.5B, ND-B14.7, ND-B15, ND-B16.6, ND-B17, ND-B17.2, ND-B18, ND-B22, ND-B8, ND-MNLL,
ND-MWFE, ND-PDSW, ND-SGDH, NdufA3, NdufV3, NP15.6
